Organism: Saccharomyces cerevisiae S288C
Source: Alliance of Genome Resources disease annotations
Evidence codes: IEA electronic annotation

Associated genes (1):
- CDC10 (septin CDC10): implicated via orthology, IEA based on SEPTIN9 (Hsa)

Further genes annotated to more specific terms (25):
UBP5, NTG1, CYC8, AAH1, HRR25, MSH3, SDH1, EKI1, CCC2, SET2, TPK2, RPS15, PLC1, COY1, NTG2, CKI1, TPK1, VVS1, MUP1, VPS73, MLH1, NMA111, APC2, TPK3, HOG1

Disease: adenoma
A cell type benign neoplasm that is composed_of epithelial tissue in which tumor cells form glands or glandlike structures.
Identifier: DOID:657
Synonyms: acinar cell adenoma; acinic cell adenoma; adenomas; basal cell adenoma; Basal Cell Adenomas; Monomorphic Adenoma
Parent terms: is a cell type benign neoplasm; is a Glandular and Epithelial Neoplasms
Child terms with annotated genes: colorectal adenoma (1); colon adenoma (2); renal adenoma (1); pituitary adenoma (2); lung adenoma (1); adrenal adenoma (3); Islet Cell Adenoma (4); Adenomatous Polyps (5); Mesothelioma (6); Pancreatic Adenoma (4)
